phospholipid metabolic process
Arabidopsis thaliana, Gene Ontology annotations

The chemical reactions and pathways involving phospholipids, any lipid containing phosphoric acid as a mono- or diester.

Identifier: GO:0006644
Synonyms: phospholipid metabolism
Parent terms: is a lipid metabolic process; is a organophosphate metabolic process
Child terms with annotated genes: glycerophospholipid metabolic process (160); inositol phosphoceramide metabolic process (1); phospholipid biosynthetic process (173); phospholipid catabolic process (21); geranyl diphosphate metabolic process (13); geranylgeranyl diphosphate metabolic process (11); farnesyl diphosphate metabolic process (18); isopentenyl diphosphate metabolic process (18); lipid A metabolic process (10); dimethylallyl diphosphate metabolic process (16)
Aspect: biological process
Evidence codes: IBA biological aspect of ancestor; IDA direct assay; IEA electronic annotation; IMP mutant phenotype; ISS sequence or structural similarity

Genes annotated directly (9):
- AT1G80950 (Phospholipid/glycerol acyltransferase family protein): involved in, IDA PMID:19445718; IEA
- LPP2 (lipid phosphate phosphatase 2): involved in, IEA; IBA
- PLP8 (PATATIN-like protein 8): involved in, IBA
- pPLAIIIbeta (patatin-like protein 6): acts upstream of or within, IMP PMID:21447788 | involved in, IBA
- LPP4 (Phosphatidic acid phosphatase (PAP2) family protein): involved in, IEA; IBA
- PAP1: involved in, IEA; IBA
- PLP6 (PATATIN-like protein 6): involved in, IBA
- AT2G45670 (calcineurin B subunit-like protein): involved in, IDA PMID:19445718; IEA
- LPP3 (lipid phosphate phosphatase 3): acts upstream of or within, ISS PMID:11278556 | involved in, IEA; IBA

Genes annotated directly: involved in, IEA (7):
- At1g78690p (Phospholipid/glycerol acyltransferase family protein)
- AT3G05510 (Phospholipid/glycerol acyltransferase family protein)
- AT4G29070 (Phospholipase A2 family protein)
- PLA2-ALPHA (Phospholipase A2 family protein)
- PLA2-BETA (phospholipase A2-beta)
- PLA2-DELTA (Phospholipase A2 family protein)
- PLA2-GAMMA (Phospholipase A2 family protein)

Further genes annotated to more specific terms (229):
5PTASE11, 5PTase12, 5PTASE13, 5PTase14, AAPT1, AAPT2, ACP4, ARV1, ARV2, AT1G10900, AT1G11880, AT1G13640, AT1G16040, AT1G16560, AT1G17340, AT1G26270, AT1G31910, AT1G51040, AT1G53710, AT1G60890, AT1G61280, AT1G63110, AT1G64460, AT1G71710, AT1G72590,
AT1G73600, AT1G74320, AT2G01690, AT2G01900, AT2G16530, AT2G18620, AT2G22530, AT2G32760, AT2G35680, AT2G37440, AT2G45990, AT2G48030, AT3G01380, AT3G14205, AT3G14510, AT3G14530, AT3G15830, AT3G20160, AT3G21530, AT3G27325, AT3G29430, AT3G32040, AT3G43220, AT3G43840, AT3G45040,
AT3G45740, AT3G47630, AT3G54250, AT3G56600, AT3G57170, AT3G58830, AT3G63240, AT4G09760, AT4G17910, AT4G19860, AT4G22305, AT4G24160, AT4G26770, AT4G35530, AT5G04980, AT5G14850, AT5G17250, AT5G20840, AT5G21050, AT5G24240, AT5G35460, AT5G38360, AT5G46850, AT5G56610, AT5G62130,
AT5G64090, ATPI4K ALPHA, ATS1, ATS2, ATSAC1, ATSAC1B, BST1, CCT1, CCT2, CDPMEK, CDS1, CDS2, CDS4, CDS5, CK1, CLA1, CLS, CPT, CVL1, CVP2, DPMS1, DPMS2, DPMS3, DXPS1, DXPS3,
DXR, emb1187, FAB1A, FAB1B, FAB1C, FAB1D, FADA, FCLY, FPS1, FPS2, FRA3, GDPD2, GDPD3, GGPS1, GGPS2, GGPS3, GGPS4, GGPS6, GLY1, GPAT1, GPAT2, GPAT3, GPAT5, GPAT7, GPAT8,
GPDHp, HDR, HDS, HL, HMG1, HMGS, IMPL1, IP5PI, IP5PII, IPP1, IPP2, ISPD, ISPF, KDTA, LCBK2, LEW1, LOI1, LPAT2, LPAT3, LPAT4, LPAT5, LPLAT1, LPLAT2, LpxB, LpxC1,
LpxC2, LpxC3, LpxC4, LpxC5, LpxD1, LpxD2, LpxK, MIPS1, MIPS2, MIPS3, MK, MTM1, MTM2, MVD1, NPC1, NPC2, NPC4, NPC5, NPC6, PAH1, PAH2, PECT1, PEN2, PGP1, PGPS2,
PGSIP6, PI-4KBETA1, PI-4KBETA2, PI4K GAMMA 1, PI4K GAMMA 4, PI4K GAMMA 7, PIP5K1, PIP5K2, PIP5K3, PIP5K4, PIP5K5, PIP5K6, PIP5K9, PIPK10, PIPK11, PIS1, PIS2, PLDALPHA1, PLDALPHA2, PLDALPHA3, PLDBETA1, PLDBETA2, PLDDELTA, PLDEPSILON, PLDGAMMA1,
PLDGAMMA2, PLDGAMMA3, PLDP1, PLDP2, PLMT, PMEAMT, PNT1, PSD1, PSD2, PSD3, PSS1, PTEN1, RBL10, RHD4, ROD1, SAC8, SAC9, SEC14, SETH1, SETH2, SQS1, SQS2, SRG3, TOR, TPS12,
TPS13, VPS34, VTC4, XPL1
